Organism: Mus musculus
Source: RegNetwork

Targets (41):
Ccnh, Cdk7, Cdx1, Ercc2, Ercc3, Foxp3, Gtf2a1, Gtf2b, Gtf2e2, Gtf2f1, Gtf2f2, Gtf2h3, Gtf2h4, Il33, Mixl1, Mnat1, Ncoa3, Nfe2, Olig1, Pdia3, Pml, Polr2b, Polr2d, Polr2e, Polr2f,
Polr2g, Polr2h, Polr2i, Polr2j, Polr2k, Polr2l, Pou5f1, Snd1, Taf1, Taf4, Taf6, Taf9, Tardbp, Tbp, Zbtb43, Zbtb9

Regulator: Gtf2e1 (general transcription factor II E, polypeptide 1 (alpha subunit))
